PKN3
Homo sapiens, miEAA, miRTarBase mature

microRNAs (4):
hsa-miR-193b-3p, hsa-miR-615-3p, hsa-miR-1226-3p, hsa-miR-324-3p
